SCH79687
Homo sapiens, Probes & Drugs

Targets (4):
- HRH2 (histamine receptor H2): biochemical pActivity 6.0
- HRH1 (histamine receptor H1): biochemical pActivity 6.0
- HRH3 (histamine receptor H3): biochemical pActivity 8.4
- NISCH (nischarin): biochemical pActivity 6.81
